Organism: Homo sapiens
Source: ChEA3 tissue library, hematopoietic
Content: genes co-expressed with the factor in samples of this tissue

Co-expressed genes (300):
OTOGL, PTCHD4, AC007551.2, CPT2, CNOT6LP1, GGTA1P, RP11-408E5.8, CLPTM1LP1, NIP7P3, CD320, AP000563.2, AC103564.6, PLCB1, RP5-849L7.1, DYNLL1P6, GALR2, ZNF8, PIGR, NANOGP4, UBE2Q2P12, POPDC1, RP11-544M22.13, ANKRD30BP1, ELF5, TIGD4,
FBXO27, TRAJ11, FBXO6, SNAPC3, TRAV16, MEIKIN, ZNF674, WDR93, RP4-799G3.1, TMEM256P2, FBXL9P, RP11-720N19.1, TMEM191C, RPL5P2, RP11-39E3.5, TRBV7-9, RP11-73E6.2, SNRPGP17, RP11-395P16.1, RP11-629B11.4, TRIM71, ITGB8, ACOXL, MEIS1, AXIN2,
SIAH3, RP11-64B16.2, RP11-57A19.4, GJC3, CYP2F1, ENPP7P6, THAP6, MED17, CPEB3, PPP1CB, RXRG, PGGT1BP1, FBXL16, STX17, MOGAT3, ANKS1B, L3HYPDH, ACTG2, RP11-59H7.1, HAMP, GAPDHP41, KCNJ5, RP11-175G14.2, C1QTNF6, BTG1P1,
CARMIL3, SLC25A42, GRK7, ABHD1, DCUN1D3, ZNF233, SGSH, JHY, BX682235.1, CEACAMP3, ZNF189, IZUMO1, CATSPER2P1, TPTE, ADGRV1, TRBV14, TTLL1, RP11-640N20.9, RP11-564A8.8, LRRN3, RP11-455G16.1, SLC25A32, RPP14, AL365202.1, BCL11B,
RPAIN, CA5A, MYLK4, RBMX2P3, GGT6, ALDH8A1, WFDC8, ICOS, DOCK8-AS1, VSIG1, RGS13, CHST6, TAF1L, FAT4, MTATP6P19, AC007322.1, CU104787.1, RP11-44F14.1, RNF223, MAGOHB, PLEKHD1, TRMT10B, RP11-15G8.1, MKRN9P, MAS1,
GPR37L1, TAF8, HAP1, RP3-449O17.1, KCNK3, TCF23, C5AR2, LEAP2, CPT1C, CLP1, OPRM1, NDUFA9P1, LACTB, KCTD19, DENND2C, EIF4EP1, PLPP2, NIM1K, CPLX1, BSND, PRKN, SERHL2, TFAP4, CHADL, PRAMEF15,
BNIP3P37, C20orf144, SPRY2, CD8B2, RPL36AP55, MOBP, ATP6V0D2, CICP12, ANKRD62, PEAK3, RP11-792A8.3, TRAV9-1, VSTM4, ASB4, LZTS1, GRAMD2B, NOS2P3, WDR72, DCXR, AL358113.1, HRH1, RP11-38O14.6, EXOGP1, CTRC, PKD1L2,
AC005094.2, CTC-543D15.1, LEP, ASB8, HOATZ, PEBP1P3, SSTR2, SLC25A45, NR4A3, GBA1LP, MAPT, RP11-231P20.2, USHBP1, PNLIPP1, MLXIPL, RP11-597G23.1, SLC66A3, POMK, GHR, RGPD5, NANOGP9, CCDC40, BMPR1B, IGSF1, MDS2,
DNAJC28, WDR31, IL7R, PRR27, SLC7A14, DDX6P1, PDZD7, TRAPPC5, RP11-236F9.2, DNAAF6, C4BPA, NR4A2, DRC9, RGS9, PSMD10P2, AC073551.1, SLC4A5, MLLT3, RPLP0P2, PCDH11Y, PDLIM3, RP11-484L7.2, RP11-617J18.1, SOX13, FAM153B,
RP1L1, RBM22P2, SLC47A1, DACT3, NANOG, TNNC1, MYH7B, FBXO48, OR51E2, PARD6G, SLC52A1, CTD-2245F17.3, SCN3B, ZNF286B, TNRC6B, C2orf80, PXK, IYD, DMC1, MPZL3, KIR3DX1, STK17B, TYRO3, FNIP1, CGN,
FAM3A, FBXO24, PRORSD1P, CFAP74, BEST4, RBFOX3, CHURC1-FNTB, ANXA13, ST8SIA5, TMEM130, IL17RD, AC063976.7, ZBTB8B, CDON, PZP, ATOSA, DRAXIN, CCDC183, ZBTB37, BNIP3P28, AP4S1, RCBTB2, C2orf92, CLU, RP11-259F16.3,
IQCC, SCAI, RIMS2, AL354828.2, FAM9C, A1BG, UBE2Q2, TMEM196, TRPV3, GALR1, AC006539.6, TTC16, CCN5, YWHAQP5, SNRPGP5, RPS3AP47, CPSF4L, PCDHB1, TMEM175, RFTN2, NR1I3, UNGP1, RPAP1, FLJ42102, CASQ2

Transcription factor: ZNF331 (zinc finger protein 331)
